Organism: Mus musculus
Source: Gene Ontology annotations
Aspect: biological process
Evidence codes: IBA biological aspect of ancestor; IEA electronic annotation; IGI genetic interaction; ISO sequence orthology; ISS sequence or structural similarity

Genes annotated directly (7):
- Mad2l1bp (MAD2L1 binding protein): involved in, IEA; ISO
- Cdkn1b (cyclin dependent kinase inhibitor 1B): acts upstream of or within, IGI with Cdkn1c PMID:9784491
- Cdc14b (CDC14 cell division cycle 14B): involved in, IBA
- Npm2 (nucleophosmin/nucleoplasmin 2): involved in, ISS; IEA; ISO
- Zw10 (zw10 kinetochore protein): involved in, ISS; IEA; ISO
- Cdc14a (CDC14 cell division cycle 14A): involved in, IBA
- Cdkn1c (cyclin dependent kinase inhibitor 1C): acts upstream of or within, IGI with Cdkn1b PMID:9784491

Further genes annotated to more specific terms (8):
- Birc5 (baculoviral IAP repeat-containing 5)
- Ube2c (ubiquitin-conjugating enzyme E2C)
- Mir124a-1 (microRNA 124a-1)
- Neurog1 (neurogenin 1)
- Mir124a-3 (microRNA 124a-3)
- Rgcc (regulator of cell cycle)
- Mir124a-2 (microRNA 124a-2)
- Tgfb1 (transforming growth factor, beta 1)

GO term: regulation of exit from mitosis
Any process involved in the progression from anaphase/telophase to G1 that is associated with a conversion from high to low mitotic CDK activity.
Identifier: GO:0007096
Parent terms: is a regulation of mitotic cell cycle phase transition
Regulates: regulates exit from mitosis
Child terms with annotated genes: negative regulation of exit from mitosis (1); positive regulation of exit from mitosis (7)
